# PMC7520711 F1

Organism: Homo sapiens
Source: Enrichr library PFOCR Pathways 2023
Set type: genes read from a pathway figure of a published paper
Resource: https://pfocr.wikipathways.org/

Genes (9):
- PIK3IP1 (phosphoinositide-3-kinase interacting protein 1)
- PI3 (peptidase inhibitor 3)
- INPP4B (inositol polyphosphate-4-phosphatase type II B)
- CD28 (CD28 molecule)
- PTEN (phosphatase and tensin homolog)
- FOXP3 (forkhead box P3)
- MTOR (mechanistic target of rapamycin kinase)
- CD19 (CD19 molecule)
- BCR (BCR activator of RhoGEF and GTPase)

Study: PMC7520711
